# hyaluronan biosynthetic process

Organism: Gallus gallus
Source: Gene Ontology annotations
Aspect: biological process
Evidence codes: IBA biological aspect of ancestor; IEA electronic annotation; ISS sequence or structural similarity

The chemical reactions and pathways resulting in the formation of hyaluronan, the naturally occurring anionic form of hyaluronic acid. Hyaluronan is a type of non-sulfated glycosaminoglycan composed of the repeating disaccharide unit beta(1,4)-D-glucuronic acid-beta(1,3)-N-acetyl-D-glucosamine.

Genes annotated directly (3):
- HAS2 (hyaluronan synthase 2): involved in, IBA; IEA; ISS
- ABCC5 (ATP binding cassette subfamily C member 5): involved in, IEA
- HAS3 (hyaluronan synthase 3): involved in, IBA; IEA

Identifier: GO:0030213
Synonyms: hyaluronan anabolism; hyaluronan biosynthesis; hyaluronan formation; hyaluronan synthesis
Parent terms: is a glycosaminoglycan biosynthetic process; is a hyaluronan metabolic process
